Organism: Homo sapiens
Source: miEAA, miRTarBase mature

microRNAs (12):
- hsa-miR-129-5p
- hsa-miR-17-5p
- hsa-miR-200a-3p
- hsa-miR-200c-3p
- hsa-miR-21-5p
- hsa-miR-30a-5p
- hsa-miR-320e
- hsa-miR-331-3p
- hsa-miR-342-5p
- hsa-miR-615-3p
- hsa-miR-6505-5p
- hsa-miR-7850-5p

microRNA set: ATRX
